Organism: Bos taurus
Source: Gene Ontology annotations
Aspect: molecular function
Evidence codes: IEA electronic annotation

Genes annotated directly (1):
- HYI: enables, IEA

GO term: hydroxypyruvate isomerase activity
Catalysis of the reaction: 3-hydroxypyruvate = 2-hydroxy-3-oxopropanoate.
Identifier: GO:0008903
Parent terms: is a intramolecular oxidoreductase activity, interconverting aldoses and ketoses
